Organism: Xenopus tropicalis
Source: Alliance of Genome Resources disease annotations
Evidence codes: IEA electronic annotation

Associated genes (1):
- atp6v0a1 (ATPase, H+ transporting, lysosomal V0 subunit a1): implicated via orthology, IEA based on ATP6V0A1 (Hsa)

Disease: developmental and epileptic encephalopathy 104
A developmental and epileptic encephalopathy characterized by developmental delay in the first few months of life and drug-resistant focal and generalized tonic-clonic seizures that has material basis in heterozygous mutation in the ATP6V0A1 on chromosome 17q21.
Identifier: DOID:0070390
Synonyms: DEE104; early infantile epileptic encephalopathy 104
Parent terms: is a autosomal dominant disease; is a developmental and epileptic encephalopathy
